Brain expression cluster 55: Non-specific - Transcription
Homo sapiens, Human Protein Atlas

Genes (445):
AASDH ABCD3 ACP3 ADGRF3 ADPRM AFG2B AGO4 ALG10 ALG10B ANAPC10 ANGPT1 ANKRA2 APPL1 ARB2A ARFGAP3 ARFIP1 ARHGAP5 ARRDC3 ASCC1 ASCC3 ASF1A ASXL1 ATF7 BAZ1B BBS10
BCCIP BCKDHB BIRC2 BLOC1S4 BLZF1 BOD1 BRD2 BTAF1 BTD BUD13 C11orf58 C2orf42 CAPN7 CCDC117 CCDC121 CCNK CCNT1 CCNT2 CCS CCT3 CCT4 CDC73 CDKAL1 CDKN2AIP CEBPZ
CEBPZOS CENPL CEP78 CEPT1 CERT1 CFAP97 CGGBP1 CGRRF1 CIRBP CLNS1A CNBP CNOT9 COG2 CPNE3 CREB1 CRNKL1 CSGALNACT2 CSNK1A1 CSNK2B CSTF1 CTNNBL1 CTPS2 CUL5 CWF19L1 CYB561D2
CYP2U1 DBR1 DCUN1D3 DDX18 DDX39B DDX50 DEK DERL2 DHRS12 DHX36 DHX40 DHX9 DIXDC1 DNAJB1 DPH6 DRG1 DUSP12 DVL3 EDC3 EIF2AK3 EIF3E EIF4A3 EIF4EBP3 ELMOD2 ELOA
ENSG00000249240 ENSG00000256349 ENSG00000268643 ENSG00000282988 EOLA2 ERI1 FAM76B FAM8A1 FAM91A1 FBXL5 FBXO4 FBXO8 FIRRM FKBP4 FMR1 FOS FRS2 FUBP1 FYTTD1 G3BP1 GABPA GDAP2 GEMIN5 GIGYF2 GIN1
GNA13 GNPAT GOLT1B GPATCH2L GPBP1 GPR160 GTF2A2 GTPBP1 H2AC15 H2AC19 H2AC6 H2AC7 H2BC5 H3-3A H3-3B HAT1 HAUS4 HAUS6 HDGF HERPUD2 HMGB2 HMGN2 HNMT HNRNPC HNRNPK
HNRNPL HNRNPM HNRNPR HNRNPU HNRNPUL1 HPS5 HSPA1A HSPE1 IBTK ILF3 ILKAP INTS6 IPO7 IPO8 JMJD6 JRKL KANSL1L KANSL2 KAT6A KBTBD7 KDM4D KDM5A KHDRBS1 KLHL27 KLHL28
KLHL9 KMT5B KPNA4 KRABD1 KRIT1 KRT10 LMAN1 LPAR4 LRCH3 LSM14A MAD2L2 MANEA MAP3K2 MBD4 MCMBP MED1 MED13 MED28 METTL13 METTL14 METTL18 METTL23 MEX3C MFSD8 MIDEAS
MIER1 MLH1 MORC3 MRPL42 MRPS14 MRPS18C MRPS28 MTF1 MTREX N4BP2L2 NAE1 NDC1 NDUFC1 NEMP1 NHLRC2 NIFK NIPBL NKAPD1 NOAZFP NOL11 NSA2 NUP107 NUP133 NUP155 NUP160
NUP43 ODR4 OSER1 P4HA1 PALB2 PAPOLA PARN PATL1 PAXBP1 PCBP1 PCM1 PCNP PDCD2 PDCD4 PDE12 PDIA4 PDSS2 PELI1 PER1 PEX12 PHF20 PHF3 PHF6 PKN2 PLEKHF2
PMF1-BGLAP PNRC1 POLR1E PPOX PPP1CC PPP1R15B PPP2R1B PPP4R3A PPP4R3B PPP6C PPP6R3 PRKDC PRP4K PRPF40A PRPF6 PRPSAP2 PRR14 PSMD5 PTPN13 PUS10 R3HCC1L RAB23 RAD17 RALBP1 RAP1B
RAX RB1 RBBP4 RBL2 RBM22 RBM7 RBMX RFC2 RIOK2 RMP64 RNF138 RNF139 RNF20 RNF217 RNF40 RPA1 RPF2 RPIA RPL17-C18orf32 RPL4 RPRD1B RPSA2 RRN3 RSL1D1 RSL24D1
RTRAF RUFY1 SALL4 SCAF11 SEC22B SERBP1 SETX SF3B6 SFPQ SH3GLB1 SHOC1 SIAH1 SIRT1 SKIC8 SLC25A17 SLC30A6 SMC5 SMIM15 SMNDC1 SNAI1 SNAP29 SNRPB SNRPE SNRPF SNRPG
SNX2 SNX4 SNX5 SP3 SPDYE18 SPRTN SQSTM1 SREK1IP1 SRSF1 SRSF10 SRSF4 SS18 SSBP2 ST13 STAG2 STAM2 STEEP1 STIP1 STX5 SUCO SUGT1 SUPT20H SYF2 TAF1A TAF7
TAF9B TAOK3 TARDBP TBC1D23 TBCEL TCEA1 TCEANC TET2 TFAM TIAL1 TIGD6 TIMM9 TLCD4-RWDD3 TM9SF3 TMED4 TMEM106B TMEM170A TMEM184C TMEM192 TMEM38B TMEM74 TNKS2 TOX4 TPR TRA2A
TRIM28 TRIM68 TRIQK TRMO TRMT1L TSG101 TSN TSTD2 TTC13 TTC23 TTF1 TUBE1 TULP3 TWSG1 TXNL4B U2AF1 U2AF2 UBA2 UBC UBE2D3 UBE2E1 UBE2H UBE2J1 UHRF2 UQCC5
USP1 USP34 USP47 UTP23 VIRMA VPS13B VPS26A WAPL WDCP WTAP WWOX XPNPEP3 XPO1 XPO4 XRN2 YTHDC1 ZBED8 ZBTB2 ZBTB41 ZBTB6 ZC3H12C ZHX1 ZHX1-C8orf76 ZNF10 ZNF107
ZNF181 ZNF22 ZNF226 ZNF263 ZNF264 ZNF274 ZNF326 ZNF384 ZNF410 ZNF426 ZNF436 ZNF501 ZNF558 ZNF582 ZNF609 ZNF627 ZNF654 ZNF677 ZNF805 ZNG1E
